# negative regulation of ERAD pathway (GO:1904293)

Organism: Mus musculus
Source: miEAA, GO Annotations indirect mature

microRNAs (2):
mmu-miR-340-5p, mmu-miR-26a-5p
